Organism: Mus musculus
Source: TFLink, small- and large-scale evidence

Targets (1):
- Mitf (melanogenesis associated transcription factor)

Transcription factor: Trrap (transformation/transcription domain-associated protein)
